Organism: Mus musculus
Source: Alliance of Genome Resources curated wild-type expression
Aspect: anatomical structure

Genes expressed here (2):
- Dmrtb1 (DMRT-like family B with proline-rich C-terminal, 1): (TS28, RNA in situ) PMID:41630050
- Lsamp (limbic system-associated membrane protein): (TS28, knock-in reporter) PMID:24633737; (TS28, RNA in situ) PMID:24633737

Structure: nucleus of anterior commissure
Identifier: EMAPA:38330
Parent terms: is a brain nucleus; part of subpallium
